Organism: Mus musculus
Source: MSigDB 2026.2.Mm, GO cellular component

Members (42):
- Armc7 (armadillo repeat containing 7)
- Bud13 (BUD13 homolog)
- Cdc5l (cell division cycle 5-like)
- Cdc5lrt8 (cell division cycle 5 like, retrotransposed 8)
- Cdc5lrt9 (cell division cycle 5 like, retrotransposed 9)
- Cript (cysteine-rich PDZ-binding protein)
- Crnkl1 (crooked neck pre-mRNA splicing factor 1)
- Cwc15 (CWC15 spliceosome-associated protein)
- Cwc22 (CWC22 spliceosome-associated protein)
- Cwc22rt3 (CWC22 spliceosome-associated protein, retrotransposed 3)
- Cwc27 (CWC27 spliceosome-associated protein)
- Dhx16 (DEAH-box helicase 16)
- Eftud2 (elongation factor Tu GTP binding domain containing 2)
- Gpkow (G patch domain and KOW motifs)
- Phf5a (PHD finger protein 5A)
- Plrg1 (pleiotropic regulator 1)
- Ppil2 (peptidylprolyl isomerase (cyclophilin)-like 2)
- Prpf8 (pre-mRNA processing factor 8)
- Rbm48 (RNA binding motif protein 48)
- Rbmx2 (RNA binding motif protein, X-linked 2)
- Rnf113a1 (ring finger protein 113A1)
- Rnf113a2 (ring finger protein 113A2)
- Scnm1 (sodium channel modifier 1)
- Sf3b1 (splicing factor 3b, subunit 1)
- Sf3b2 (splicing factor 3b, subunit 2)
- Sf3b3 (splicing factor 3b, subunit 3)
- Sf3b4 (splicing factor 3b, subunit 4)
- Sf3b5 (splicing factor 3b, subunit 5)
- Sf3b6 (splicing factor 3B, subunit 6)
- Snip1 (Smad nuclear interacting protein 1)
- Snrnp200 (small nuclear ribonucleoprotein 200 (U5))
- Snrnp40 (small nuclear ribonucleoprotein 40 (U5))
- Snrpb (small nuclear ribonucleoprotein B)
- Snrpd1 (small nuclear ribonucleoprotein D1)
- Snrpd2 (small nuclear ribonucleoprotein D2)
- Snrpd3 (small nuclear ribonucleoprotein D3)
- Snrpe (small nuclear ribonucleoprotein E)
- Snrpf (small nuclear ribonucleoprotein polypeptide F)
- Snrpg (small nuclear ribonucleoprotein polypeptide G)
- Snw1 (SNW domain containing 1)
- Srrm1 (serine/arginine repetitive matrix 1)
- Srrm2 (serine/arginine repetitive matrix 2)

Gene list: GOCC_U12_TYPE_CATALYTIC_STEP_2_SPLICEOSOME
U12-type catalytic step 2 spliceosome
Exact source: GO:0071018
